# positive regulation of protein polyubiquitination (GO:1902916)

Organism: Homo sapiens
Source: miEAA, GO Annotations indirect mature

microRNAs (7):
hsa-miR-1976, hsa-miR-411-5p, hsa-miR-4722-3p, hsa-miR-6727-3p, hsa-miR-6747-3p, hsa-miR-6791-3p, hsa-miR-6829-3p
